# SON (SON DNA and RNA binding protein)

Organism: Homo sapiens
Source: ChEA3 tissue library, adipose
Content: genes co-expressed with the factor in samples of this tissue

Co-expressed genes (300):
MACF1, MAGI3, ARFGEF1, ZNF207, SMG1, NIPBL, HIPK1, DOCK4, SETD5, USP34, PUM1, INO80D, BMPR2, NFAT5, CELF1, MSL2, USP9X, TRIP12, KMT2E, ELF2, HUWE1, BRAF, CDK13, MED13, UBR5,
PURB, KAT6A, BRWD3, JMJD1C, ARID1A, HERC1, NBEA, DYRK1A, AGO1, HIPK3, RALGAPA1, TNRC6A, EMSY, QKI, SETP10, ASH1L, MED13L, RALGAPA2, CNOT6L, NONOP2, AHNAK, KANSL1, DDX50P1, RNF113B, BLTP1,
RP11-288H12.3, KIF1B, ZSWIM6, BAZ2B, DDX6, KMT2C, PCF11, TUT4, SP4, SPAG9, ATAD2B, NF1, LYST, NUP153, NSD3, DUSP16, FRYL, RABGAP1L, PLCB4, CPEB3, AC005042.2, CPEB4, ARHGAP5, TET3, VAV3,
NFIB, KDM7A, DGKH, ZNF800, VPS13C, VPS13D, MBNL1, PURA, SPTBN1, WNK1, KDM6A, EEF1DP3, PRDM9, GPX2, BICRAL, CHD9, LPP, CRYBG3, ZNF471, CHD1, TSC22D2, UTRN, ZZEF1, NCOA2, HECTD4,
ZFC3H1, AC073109.2, EP300, SZT2, RNF213, AEBP2, RSBN1, ATF7IP, UBR4, FCRL5, IQGAP1, ITSN2, ZNF292, GVINP1, OTUD4, RALGAPB, RP11-391L3.5, RANBP2, XRN1, MDM4, ZEB2, SCAF8, KMT2A, ARID2, DDHD1,
BRD10, MYCBP2, CLASP2, CDK12, MKLN1, SMAD4, TANC1, CHD6, SYNJ1, PUM2, SYNE2, RP5-1198O20.5, LARP4B, EPC1, NCOR1, B4GALNT2, SCAF11, KDM5A, TCF4, TIGD1, FMO5, MKRN5P, MON2, TYRO3P, NR2C2,
AFF4, DNAH6, ARID1B, PIAS1, PFN1P2, WDFY3, SERBP1P6, DDX3X, SMARCA2, PIK3CG, DMD, ANKRD17, ATRX, SPEN, INPP4A, KDM3B, CFLAR, BTBD7, SP1, NPIPB4, KRT18P15, TAC4, MEF2A, PBRM1, CBL,
RIF1, ARHGEF12, CTD-2179L22.1, LRP6, RELCH, SYNE3, CCSER1, TNRC6C, RORA, AGO3, GARRE1, PNPT1P1, WDFY2, SCAPER, VEZF1, DNAH12, DDX5, ADGB, BIRC6, FBXL2, NCOA1, BCOR, UVSSA, AC024560.3, ADGRL3,
DOCK8, KMT2D, ATXN2, HIVEP2, LHFPL5, RPL7P14, HNRNPRP1, TRRAP, POU2F1, KDM4C, VCPIP1, SYNRG, UBN2, MBD5, RP11-52I18.1, ZNF264, BCAS2P2, ATXN1, GATAD2B, RP3-509L4.3, USP31, CTD-2554C21.2, SMG1P3, RP11-646I6.3, ADAM32,
SPATA31G1, CFAP69, NBPF19, TJP1, CDC42BPA, ERVW-1, MBNL2, WDR26, ALPK1, RP13-1056D16.2, KALRN, CSPP1, SIN3A, ZBTB37, ZNF621, STARD9, ARAP2, RNF38, GPR155, RP11-453N18.1, ASXL2, ANKRD12, LATS1, ZBTB10, HELZ,
ARHGAP26, AKAP9, PLCXD2, RP11-775J23.2, RP11-275F13.3, RP1-130L23.1, AKAP11, PCM1, ITPR1, TOMM20P2, FBXO15, MTMR3, CARINH, CNOT1, HYCC2, SSH2, BOD1L1, PRDM14, EXOC6B, RBM12B, NR3C2, PHC3, CNTRL, BDP1, TAF1,
KPNA4, ATP11A, RELL1, ICE1, SETX, STAG1, ARHGAP15, EPC2, TNS1, CCDC171, PBX1, CYP46A1, MPV17L, TNPO1P1, CDS2, TLN1, STRBP, MAML2, DEPDC5, RAPGEF6, R3HDM2P2, MUC15, SLFN12L, SEMA6D, RP11-674I16.1
